Set: Parkes Weber syndrome
Species: Homo sapiens
Database: Enrichr library Rare Diseases GeneRIF ARCHS4 Predictions
Set type: genes associated with a disease
Resource: https://www.ncbi.nlm.nih.gov/gene/about-generif

Genes (200):
SEC24D TMED7 GNA13 FAM114A1 TMEM165 AHR LGALS1 ITGB5 TMBIM1 THBS1 USP24 MAPK1 KPNA4 PTPN11 ARFGEF2 CEP350 TPM4 DDR2 RNF169 PALM2AKAP2 PDS5A NRP1 ANXA5 NCEH1 CPED1
KDELR2 TRAM2 ETF1 NBN TENT2 CSGALNACT2 WAPL NAA50 CCDC71L TRAK2 LIMA1 BMP2K ARCN1 FPR3 CD59 GNB4 POU5F1P5 CRIM1 DAB2 GSTO1 SLC36A1 FBN1 ARHGAP18 SLC7A11 DSE
EPG5 SNX9 EXT2 FSTL1 GNS TFRC SLC38A2 USP12 CLIC4 LMAN1 SSR3 NPL MYO1B LTBP2 KDELR3 IQGAP1 TXNRD1 ITGBL1 CYBB TMEM43 MMP14 TRAPPC10 FAM120A ATL3 ADAM12
CLTC CAST LHFPL2 RAD23B OXSR1 PDCD1LG2 SNX18 PRAME RPL23AP47 ITGAV BTBD1 CALU CTSB MYOF BACH1 GNG12 MAFG EPRS1 GALNT1 ANO6 NOTCH2 LOX ACTR2 CORO1C ADAMTS2
ITGB1 UHMK1 CD109 RHOQ STXBP5 SRXN1 IPO7 RALGAPB C6orf89 PI4K2A MFSD1 ATP2C1 MPP1 CHST11 LACC1 TWF1 LAMP1 SLK EFR3A PDCD6IP TNS3 TMED5 USO1 ANTXR2 GALNT5
ATP11B ARHGAP31 PANK3 TM9SF3 CREG1 KCTD20 ALCAM FRMD6 MED13 NCOA4 KTN1 USP32 TGFBI VAMP3 NT5E HEXB SEMA3C IL13RA1 ZDHHC20 LAMC1 SBDS HDLBP UBE3C MBNL1 ANXA2
ENTPD7 ZNF415P1 ZFP91 LRRC59 TLN1 ALDH1L2 GARS1 ACTR3 TRIP12 CDC50A CLMP SETD7 ARL8B CMPK1 MTPN STRN RIC1 NUP58 CAV1 TMEM248 ZDHHC5 LEPROT PICALM NR3C1 STT3B
ESYT2 SPCS3 KIF5B ATP13A3 IGF2R DNAJC13 CDH11 OSBPL8 WDR26 RP11-12A20.12 UAP1 ADAM9 CTSL FNDC3B CANX UACA PI4K2B KCTD9 ERBIN SGMS1 PPP2R5A NEK7 CYP26B1 VEGFC TRAM1
